# Elevated expression in breast cancer (cell line group)

Organism: Homo sapiens
Source: Human Protein Atlas

Genes (268):
- AARD: (cancer enhanced, 39.9 nTPM)
- ABCA12 (ATP binding cassette subfamily A member 12): (cancer enhanced, 7.8 nTPM)
- ABCC11 (ATP binding cassette subfamily C member 11): (group enriched, 11.0 nTPM)
- AC007325.2: (cancer enhanced, 37.0 nTPM)
- ACADSB (acyl-CoA dehydrogenase short/branched chain): (cancer enhanced, 44.3 nTPM)
- ACOT4: (cancer enhanced, 15.7 nTPM)
- ACOT6: (cancer enhanced, 2.3 nTPM)
- ACTA1: (cancer enhanced, 3.0 nTPM)
- ACTG2: (cancer enhanced, 83.5 nTPM)
- ADCY5: (cancer enhanced, 8.4 nTPM)
- AGR3: (group enriched, 51.8 nTPM)
- AKR7A3: (cancer enhanced, 16.8 nTPM)
- ALDH3B2: (cancer enriched, 104.9 nTPM)
- ALOX15B (arachidonate 15-lipoxygenase type B): (cancer enriched, 26.1 nTPM)
- ANKRD30A: (group enriched, 16.6 nTPM)
- ANKRD30B: (group enriched, 3.9 nTPM)
- APOD: (group enriched, 117.8 nTPM)
- ARFGEF3: (group enriched, 13.8 nTPM)
- ARHGAP40: (cancer enhanced, 11.8 nTPM)
- ARHGEF38: (cancer enhanced, 3.9 nTPM)
- ARL14EPL (ARF like GTPase 14 effector protein like): (cancer enhanced, 7.0 nTPM)
- ART3: (group enriched, 6.9 nTPM)
- ASCL5: (cancer enhanced, 2.7 nTPM)
- ATP13A4: (cancer enhanced, 1.6 nTPM)
- ATP13A5 (ATPase 13A5): (cancer enhanced, 3.3 nTPM)
- ATP6V0A4: (cancer enhanced, 10.7 nTPM)
- ATP6V1B1: (cancer enhanced, 14.7 nTPM)
- AZGP1: (cancer enhanced, 226.3 nTPM)
- BCAS1: (cancer enhanced, 48.9 nTPM)
- BPIFA2: (cancer enhanced, 2.6 nTPM)
- BPIFB1: (cancer enriched, 122.7 nTPM)
- BPIFB2: (group enriched, 13.5 nTPM)
- BRINP3: (cancer enhanced, 11.2 nTPM)
- C5AR2: (cancer enhanced, 5.6 nTPM)
- CACNA1S: (cancer enhanced, 1.1 nTPM)
- CACNG5: (cancer enhanced, 1.5 nTPM)
- CALML5: (cancer enhanced, 184.2 nTPM)
- CAMP: (cancer enhanced, 3.7 nTPM)
- CAPN13: (cancer enhanced, 7.3 nTPM)
- CAPS: (cancer enhanced, 76.6 nTPM)
- CASP14: (cancer enriched, 18.2 nTPM)
- CCDC170: (cancer enhanced, 2.1 nTPM)
- CCL19: (cancer enriched, 9.4 nTPM)
- CCL25: (cancer enhanced, 2.7 nTPM)
- CD14: (cancer enhanced, 11.9 nTPM)
- CD24: (cancer enhanced, 1239.9 nTPM)
- CD8B2: (group enriched, 7.7 nTPM)
- CDSN: (group enriched, 2.0 nTPM)
- CHRM1: (group enriched, 3.4 nTPM)
- CISH (cytokine inducible SH2 containing protein): (group enriched, 18.6 nTPM)
- CLCA2: (group enriched, 24.6 nTPM)
- CLEC3A: (group enriched, 29.9 nTPM)
- CLIC6 (CLIC family member 6): (cancer enhanced, 4.4 nTPM)
- CLPS (colipase): (cancer enriched, 2.1 nTPM)
- CLPSL1: (cancer enriched, 8.1 nTPM)
- CLPSL2: (cancer enhanced, 1.7 nTPM)
- CMYA5: (cancer enhanced, 1.2 nTPM)
- CNPY1: (cancer enhanced, 3.4 nTPM)
- COX6C: (cancer enhanced, 636.0 nTPM)
- CPAMD8: (cancer enhanced, 6.2 nTPM)
- CRABP1: (group enriched, 49.6 nTPM)
- CRABP2: (cancer enhanced, 849.1 nTPM)
- CRACR2B: (cancer enhanced, 42.9 nTPM)
- CREB3L4: (cancer enhanced, 111.8 nTPM)
- CRISP3: (cancer enhanced, 108.0 nTPM)
- CSN3: (group enriched, 3.6 nTPM)
- CST1: (cancer enhanced, 91.6 nTPM)
- CST4: (group enriched, 24.1 nTPM)
- CST9: (cancer enriched, 1.7 nTPM)
- CT45A7: (cancer enhanced, 4.3 nTPM)
- CT45A9: (cancer enhanced, 1.4 nTPM)
- CXCL17: (cancer enhanced, 17.2 nTPM)
- CYP3A7: (cancer enhanced, 1.0 nTPM)
- CYP4B1: (group enriched, 28.8 nTPM)
- CYP4Z1: (group enriched, 2.1 nTPM)
- DCD: (group enriched, 3.9 nTPM)
- DEGS2 (delta 4-desaturase, sphingolipid 2): (cancer enhanced, 20.5 nTPM)
- DHRS2: (cancer enhanced, 226.5 nTPM)
- DIO1: (group enriched, 3.8 nTPM)
- DKK4: (cancer enriched, 169.4 nTPM)
- DNAI1: (cancer enhanced, 1.2 nTPM)
- DYNLRB2 (dynein light chain roadblock-type 2): (cancer enhanced, 2.7 nTPM)
- EFHD1: (cancer enriched, 172.9 nTPM)
- ELAPOR1: (cancer enhanced, 34.8 nTPM)
- ELF5: (group enriched, 23.5 nTPM)
- EN1: (cancer enhanced, 6.9 nTPM)
- ENTPD2: (cancer enhanced, 15.3 nTPM)
- EPN3: (cancer enhanced, 48.6 nTPM)
- ERBB2 (erb-b2 receptor tyrosine kinase 2): (group enriched, 705.7 nTPM)
- ESR1: (cancer enhanced, 20.8 nTPM)
- F7: (cancer enhanced, 3.0 nTPM)
- FABP7 (fatty acid binding protein 7): (cancer enhanced, 41.3 nTPM)
- FAM25A (family with sequence similarity 25 member A): (cancer enhanced, 12.0 nTPM)
- FAM25C: (cancer enhanced, 7.3 nTPM)
- FAM25G: (cancer enhanced, 7.3 nTPM)
- FAM3B: (cancer enhanced, 12.3 nTPM)
- FBP1: (cancer enhanced, 70.7 nTPM)
- FDCSP: (cancer enhanced, 85.9 nTPM)
- FGF4: (group enriched, 1.4 nTPM)
- FGL2: (group enriched, 9.9 nTPM)
- FMOD: (group enriched, 43.2 nTPM)
- FOXA1: (group enriched, 80.5 nTPM)
- FOXI1: (cancer enhanced, 4.2 nTPM)
- GABRA1: (cancer enriched, 3.7 nTPM)
- GALNT6: (cancer enhanced, 56.1 nTPM)
- GASK1A: (cancer enhanced, 2.0 nTPM)
- GATA3: (group enriched, 148.0 nTPM)
- GDPD3: (cancer enhanced, 20.8 nTPM)
- GJA5: (cancer enhanced, 14.8 nTPM)
- GLYATL2: (cancer enriched, 15.2 nTPM)
- GLYATL3: (cancer enhanced, 1.8 nTPM)
- GP2: (cancer enhanced, 4.4 nTPM)
- GRAMD2A: (cancer enhanced, 13.0 nTPM)
- GRB7: (cancer enhanced, 130.5 nTPM)
- GREB1: (cancer enhanced, 38.4 nTPM)
- GREP1: (group enriched, 14.5 nTPM)
- GSDMA: (cancer enhanced, 3.9 nTPM)
- GSTA3: (cancer enhanced, 1.1 nTPM)
- H2AB2: (group enriched, 2.0 nTPM)
- H2AB3: (group enriched, 2.0 nTPM)
- H3Y1: (cancer enhanced, 1.0 nTPM)
- HID1: (cancer enhanced, 86.5 nTPM)
- HOXC11 (homeobox C11): (cancer enhanced, 14.9 nTPM)
- HOXC12: (cancer enhanced, 8.8 nTPM)
- HS6ST3: (cancer enhanced, 2.2 nTPM)
- IGFBP5: (cancer enhanced, 378.2 nTPM)
- IL20: (cancer enriched, 6.4 nTPM)
- INHBB (inhibin subunit beta B): (cancer enhanced, 49.5 nTPM)
- INPP5J (inositol polyphosphate-5-phosphatase J): (cancer enhanced, 12.3 nTPM)
- IRX2: (cancer enhanced, 33.5 nTPM)
- IRX3: (cancer enhanced, 44.1 nTPM)
- IRX5 (iroquois homeobox 5): (cancer enriched, 21.0 nTPM)
- KCNC2: (cancer enhanced, 1.2 nTPM)
- KCNF1: (cancer enhanced, 11.5 nTPM)
- KCNK2: (cancer enhanced, 13.3 nTPM)
- KLRG2: (cancer enhanced, 11.8 nTPM)
- KRT75 (keratin 75): (cancer enhanced, 7.4 nTPM)
- KRT81 (keratin 81): (cancer enhanced, 443.2 nTPM)
- KRT83: (cancer enhanced, 1.7 nTPM)
- KRT86: (group enriched, 101.1 nTPM)
- KRTAP5-2: (cancer enhanced, 1.4 nTPM)
- LALBA: (group enriched, 2.1 nTPM)
- LBP (lipopolysaccharide binding protein): (group enriched, 2.7 nTPM)
- LMX1B: (cancer enhanced, 6.5 nTPM)
- LRRC26: (group enriched, 19.6 nTPM)
- LRRC31: (group enriched, 4.1 nTPM)
- LVRN (laeverin): (cancer enhanced, 1.0 nTPM)
- LY6L (lymphocyte antigen 6 family member L): (cancer enriched, 2.6 nTPM)
- MAB21L4: (cancer enhanced, 33.5 nTPM)
- MB: (cancer enhanced, 78.8 nTPM)
- MGAM: (cancer enhanced, 1.9 nTPM)
- MGP: (group enriched, 636.8 nTPM)
- MIEN1: (cancer enhanced, 293.7 nTPM)
- MMEL1: (cancer enhanced, 1.9 nTPM)
- MRGPRG: (cancer enriched, 2.1 nTPM)
- MS4A7: (group enriched, 2.3 nTPM)
- MUC1: (cancer enhanced, 211.1 nTPM)
- MUC19: (cancer enriched, 1.3 nTPM)
- MUC2: (group enriched, 1.6 nTPM)
- MUC5B: (cancer enhanced, 23.1 nTPM)
- MUCL1: (cancer enriched, 270.9 nTPM)
- NCAN: (group enriched, 2.7 nTPM)
- NECTIN4: (cancer enhanced, 27.9 nTPM)
- NHERF1: (cancer enhanced, 462.6 nTPM)
- NKAIN1: (group enriched, 9.5 nTPM)
- NPY1R: (group enriched, 33.5 nTPM)
- ODAM: (cancer enhanced, 8.0 nTPM)
- OTOR: (cancer enriched, 1.7 nTPM)
- P2RX2: (cancer enhanced, 3.8 nTPM)
- PADI2: (cancer enhanced, 46.6 nTPM)
- PCP4: (cancer enhanced, 72.3 nTPM)
- PDCD1: (cancer enhanced, 1.2 nTPM)
- PGAP3: (cancer enhanced, 77.4 nTPM)
- PGLYRP2: (group enriched, 5.8 nTPM)
- PGR: (cancer enriched, 7.2 nTPM)
- PIP: (cancer enriched, 113.7 nTPM)
- PLEKHS1: (cancer enhanced, 16.2 nTPM)
- PNMT: (cancer enriched, 34.1 nTPM)
- POSTN: (group enriched, 132.1 nTPM)
- PPP1R1B: (group enriched, 171.4 nTPM)
- PREX1: (cancer enhanced, 47.7 nTPM)
- PRLH: (cancer enhanced, 1.0 nTPM)
- PRLR: (cancer enriched, 36.0 nTPM)
- PRODH: (cancer enhanced, 9.2 nTPM)
- PRR15L: (cancer enhanced, 50.6 nTPM)
- PRRT1B: (cancer enhanced, 3.8 nTPM)
- PRSS27: (cancer enhanced, 4.6 nTPM)
- PRSS56: (cancer enhanced, 7.1 nTPM)
- PSG11 (pregnancy specific beta-1-glycoprotein 11): (cancer enhanced, 2.5 nTPM)
- PSG9: (group enriched, 22.3 nTPM)
- PVALB: (group enriched, 16.4 nTPM)
- PYDC1: (cancer enriched, 11.7 nTPM)
- RAB6C: (group enriched, 1.2 nTPM)
- RAMP3: (group enriched, 4.4 nTPM)
- RARRES1: (group enriched, 207.5 nTPM)
- REG1A: (group enriched, 94.7 nTPM)
- RERG: (cancer enhanced, 25.3 nTPM)
- RGR: (cancer enhanced, 1.2 nTPM)
- RORC: (cancer enhanced, 4.8 nTPM)
- RTN4IP1: (cancer enhanced, 45.5 nTPM)
- RTN4RL1: (cancer enhanced, 8.7 nTPM)
- S100A8: (group enriched, 333.1 nTPM)
- S100A9: (cancer enhanced, 536.0 nTPM)
- SCGB1D2: (cancer enriched, 256.6 nTPM)
- SCGB2A1: (cancer enhanced, 15.0 nTPM)
- SCGB2A2: (cancer enriched, 2165.1 nTPM)
- SCUBE2 (signal peptide, CUB domain and EGF like domain containing 2): (group enriched, 27.2 nTPM)
- SELENBP1: (group enriched, 93.5 nTPM)
- SERHL2: (cancer enriched, 30.1 nTPM)
- SERPINA6: (cancer enhanced, 10.6 nTPM)
- SERPINI1: (cancer enhanced, 47.8 nTPM)
- SFTA2: (cancer enhanced, 3.0 nTPM)
- SIDT1: (cancer enhanced, 6.2 nTPM)
- SLC1A6: (cancer enhanced, 8.4 nTPM)
- SLC1A7: (cancer enhanced, 5.6 nTPM)
- SLC24A3: (group enriched, 11.4 nTPM)
- SLC2A10: (cancer enhanced, 30.6 nTPM)
- SLC5A8: (cancer enriched, 1.4 nTPM)
- SLURP1: (group enriched, 1.8 nTPM)
- SMIM22: (cancer enhanced, 142.5 nTPM)
- SMIM46: (cancer enhanced, 1.2 nTPM)
- SNORC: (cancer enhanced, 7.9 nTPM)
- SOHLH1 (spermatogenesis and oogenesis specific basic helix-loop-helix 1): (cancer enhanced, 3.0 nTPM)
- SPDEF (SAM pointed domain containing ETS transcription factor): (group enriched, 161.2 nTPM)
- SPDYC: (cancer enhanced, 4.8 nTPM)
- SPTSSB: (group enriched, 142.2 nTPM)
- SRARP: (cancer enriched, 7.9 nTPM)
- SRCIN1: (cancer enhanced, 6.9 nTPM)
- SRMS: (cancer enhanced, 11.7 nTPM)
- ST8SIA6: (group enriched, 1.9 nTPM)
- STAC2: (cancer enhanced, 8.0 nTPM)
- STARD10: (cancer enhanced, 373.2 nTPM)
- STMND1: (cancer enriched, 3.2 nTPM)
- SUSD2: (cancer enhanced, 65.6 nTPM)
- SUSD3: (group enriched, 23.6 nTPM)
- SUSD4: (cancer enhanced, 16.1 nTPM)
- SYCP2: (cancer enhanced, 38.4 nTPM)
- SYNE4: (cancer enhanced, 22.6 nTPM)
- SYT12: (cancer enhanced, 35.7 nTPM)
- TAT: (cancer enhanced, 1.4 nTPM)
- TC2N (tandem C2 domains, nuclear): (cancer enhanced, 24.4 nTPM)
- TCN1 (transcobalamin 1): (cancer enhanced, 36.3 nTPM)
- TDRD12 (tudor domain containing 12): (cancer enhanced, 4.5 nTPM)
- TFAP2B: (group enriched, 22.4 nTPM)
- TFAP2C: (cancer enhanced, 77.7 nTPM)
- TFF1: (cancer enriched, 1444.6 nTPM)
- TFF3: (cancer enhanced, 357.7 nTPM)
- TGFB3: (cancer enhanced, 23.8 nTPM)
- THRSP: (group enriched, 12.4 nTPM)
- TINCR: (cancer enhanced, 26.0 nTPM)
- TMEM63C: (cancer enhanced, 14.8 nTPM)
- TMEM86A: (cancer enhanced, 11.4 nTPM)
- TMPRSS13: (cancer enhanced, 15.5 nTPM)
- TRDC: (cancer enhanced, 16.9 nTPM)
- TRDJ1: (group enriched, 12.2 nTPM)
- TRDJ2: (group enriched, 5.0 nTPM)
- TRIL: (cancer enhanced, 9.3 nTPM)
- TRPS1: (cancer enriched, 67.7 nTPM)
- TRPV6: (cancer enhanced, 7.9 nTPM)
- TTC36: (cancer enhanced, 1.7 nTPM)
- TTC39A: (cancer enhanced, 65.1 nTPM)
- UCN3: (group enriched, 1.1 nTPM)
- UPK3A: (cancer enhanced, 7.8 nTPM)
- VPS28: (cancer enriched, 13.8 nTPM)
- VTCN1: (cancer enhanced, 51.0 nTPM)
- XBP1: (cancer enhanced, 667.4 nTPM)
- YBX2: (cancer enhanced, 6.3 nTPM)
- ZG16B: (cancer enhanced, 12.8 nTPM)
